# dolichol-phosphate-mannose synthase complex

Organism: Danio rerio
Source: Gene Ontology annotations
Aspect: cellular component
Evidence codes: IBA biological aspect of ancestor

A protein complex that possesses dolichyl-phosphate beta-D-mannosyltransferase activity; contains a catalytic subunit, a regulatory subunit, and a third subunit that stabilizes the complex. In human and several other metazoa, the subunits are named DPM1, DPM2 and DPM3, respectively.

Genes annotated directly (1):
- dpm3 (dolichyl-phosphate mannosyltransferase subunit 3, regulatory): part of, IBA

Identifier: GO:0033185
Synonyms: dolichyl-phosphate beta-D-mannosyltransferase complex; DPM synthase complex
Parent terms: is a mannosyltransferase complex
